Thyroid gland - Neutrophils (cell type enriched in tissue)
Homo sapiens, Human Protein Atlas

Genes (36):
AQP9, ARG1, CD177, CD300E, CEACAM3, CLEC4D, CSF3R, CXCR1, CXCR2, CYP4F3, FCAR, FCGR3B, FFAR2, FPR2, IL18RAP, LILRA5, LILRB3, MCEMP1, MEFV, MGAM, MMP25, MMP8, MXD1, NAMPT, PADI4,
PGLYRP1, PLAUR, PROK2, RETN, S100A12, S100A8, S100A9, S100P, SLC11A1, TREM1, VNN2
